# Glutaric Aciduria Type I

Organism: Rattus norvegicus
Source: SMPDB, Enrichment Map gene sets
Note: members projected from human orthologs

Genes (13):
Slc7a2 Gcdh Dlst Dld Hadh Aldh7a1 Echs1 Aass Aadat Dhtkd1 Acat1 Slc25a2 Pipox

Identifier: SMP0000186
